# oocyte physiology variant

Organism: Caenorhabditis elegans
Source: WormEnrichr library Phenotype AutoRIF
Set type: genes linked to the term through PubMed papers that mention both

Genes (15):
clh-3, cpar-1, glr-1, hcp-3, hpl-1, hpl-2, htas-1, htz-1, mec-10, mec-4, pho-1, sep-1, sol-1, sol-2, sqv-3
